Gene set: PMC8253809-41467 2021 24168 MOESM6 ESM.xlsx-SD3c-Supplementary Data 3C Genes Up Regulated In PDOX Samples Compared To Matched Patient Tumors logFC 1 Adj P 0 05
Species: Homo sapiens
Database: Enrichr library Rummagene signatures
Study: PMC8253809
Set type: gene sets mined from supplementary tables of open-access papers
Resource: https://rummagene.com/

Labelled up (107):
- ARHGEF39 (Rho guanine nucleotide exchange factor 39)
- ASF1B (anti-silencing function 1B histone chaperone)
- ASPM (assembly factor for spindle microtubules)
- AUNIP (aurora kinase A and ninein interacting protein)
- AURKB (aurora kinase B)
- BIRC5 (baculoviral IAP repeat containing 5)
- CCNA2 (cyclin A2)
- CCNB2 (cyclin B2)
- CDC25A (cell division cycle 25A)
- CDCA3 (cell division cycle associated 3)
- CDCA5 (cell division cycle associated 5)
- CDCA7 (cell division cycle associated 7)
- CDK1 (cyclin dependent kinase 1)
- CELF4 (CUGBP Elav-like family member 4)
- CENPA (centromere protein A)
- CENPH (centromere protein H)
- CENPM (centromere protein M)
- DDIAS (DNA damage induced apoptosis suppressor)
- DEPDC1 (DEP domain containing 1)
- DLGAP5 (DLG associated protein 5)
- DLX1 (distal-less homeobox 1)
- DTL (denticleless E3 ubiquitin protein ligase adapter)
- E2F1 (E2F transcription factor 1)
- E2F2 (E2F transcription factor 2)
- ECT2 (epithelial cell transforming 2)
- ELAVL2 (ELAV like RNA binding protein 2)
- EME1 (essential meiotic structure-specific endonuclease 1)
- ERCC6L (ERCC excision repair 6 like DNA helicase)
- EXO1 (exonuclease 1)
- FANCI (FA complementation group I)
- FBXO5 (F-box protein 5)
- GABRA4 (gamma-aminobutyric acid type A receptor subunit alpha4)
- GINS2 (GINS complex subunit 2)
- GLRA2 (glycine receptor alpha 2)
- H1-2 (H1.2 linker histone, cluster member)
- H2AC12 (H2A clustered histone 12)
- H2AC18 (H2A clustered histone 18)
- H2AC19 (H2A clustered histone 19)
- H2AC20 (H2A clustered histone 20)
- H2AC21 (H2A clustered histone 21)
- H2AC25 (H2A clustered histone 25)
- H2AC4 (H2A clustered histone 4)
- H2AC8 (H2A clustered histone 8)
- H2AZ1 (H2A.Z variant histone 1)
- H2BC13 (H2B clustered histone 13)
- H2BC18 (H2B clustered histone 18)
- H2BC26 (H2B clustered histone 26)
- H2BC5 (H2B clustered histone 5)
- H3C13 (H3 clustered histone 13)
- H3C14 (H3 clustered histone 14)
- H3C15 (H3 clustered histone 15)
- H3C2 (H3 clustered histone 2)
- H4C1 (H4 clustered histone 1)
- H4C11 (H4 clustered histone 11)
- H4C12 (H4 clustered histone 12)
- H4C13 (H4 clustered histone 13)
- H4C14 (H4 clustered histone 14)
- H4C15 (H4 clustered histone 15)
- H4C16 (H4 histone 16)
- H4C2 (H4 clustered histone 2)
- H4C3 (H4 clustered histone 3)
- H4C4 (H4 clustered histone 4)
- H4C5 (H4 clustered histone 5)
- H4C6 (H4 clustered histone 6)
- H4C8 (H4 clustered histone 8)
- H4C9 (H4 clustered histone 9)
- HES5 (hes family bHLH transcription factor 5)
- HES6 (hes family bHLH transcription factor 6)
- HMGB2 (high mobility group box 2)
- HMGB3 (high mobility group box 3)
- HPCA (hippocalcin)
- KIF15 (kinesin family member 15)
- KIF20A (kinesin family member 20A)
- KIF2C (kinesin family member 2C)
- KIFC1 (kinesin family member C1)
- KPNA2 (karyopherin subunit alpha 2)
- LRRC10B (leucine rich repeat containing 10B)
- MAD2L1 (mitotic arrest deficient 2 like 1)
- MCM10 (minichromosome maintenance 10 replication initiation factor)
- MCM7 (minichromosome maintenance complex component 7)
- MXD3 (MAX dimerization protein 3)
- NCAPG (non-SMC condensin I complex subunit G)
- NCAPH (non-SMC condensin I complex subunit H)
- NDC80 (NDC80 kinetochore complex component)
- NEIL3 (nei like DNA glycosylase 3)
- NEK2 (NIMA related kinase 2)
- NUF2 (NUF2 component of NDC80 kinetochore complex)
- NUSAP1 (nucleolar and spindle associated protein 1)
- OIP5 (Opa interacting protein 5)
- PBK (PDZ binding kinase)
- PCLAF (PCNA clamp associated factor)
- PCSK2 (proprotein convertase subtilisin/kexin type 2)
- PIMREG (PICALM interacting mitotic regulator)
- PRC1 (protein regulator of cytokinesis 1)
- PTTG1 (PTTG1 regulator of sister chromatid separation, securin)
- PTTG2 (pituitary tumor-transforming 2)
- PTTG3P (pituitary tumor-transforming 3, pseudogene)
- SKA1 (spindle and kinetochore associated complex subunit 1)
- SKA3 (spindle and kinetochore associated complex subunit 3)
- SPC24 (SPC24 component of NDC80 kinetochore complex)
- TEDC2 (tubulin epsilon and delta complex 2)
- TOP2A (DNA topoisomerase II alpha)
- TTK (TTK protein kinase)
- UBE2C (ubiquitin conjugating enzyme E2 C)
- UBE2T (ubiquitin conjugating enzyme E2 T)
- WDR76 (WD repeat domain 76)
- ZNF367 (zinc finger protein 367)
